Organism: Mus musculus
Source: Gene Ontology annotations
Aspect: molecular function
Evidence codes: IEA electronic annotation; ISO sequence orthology

Genes annotated directly (5):
- Fpr1: enables, ISO; IEA
- Fpr2: enables, ISO
- Fpr3: enables, ISO
- Gba1 (glucosylceramidase beta 1): enables, IEA; ISO
- Pdzk1 (PDZ domain containing 1): enables, ISO

GO term: scavenger receptor binding
Binding to scavenger receptors, a family of proteins that are expressed on myeloid cells and are involved in the uptake of effete cellular components and foreign particles.
Identifier: GO:0005124
Parent terms: is a signaling receptor binding
